mRNA 3'-UTR binding (part 1 of 2)
Homo sapiens, Gene Ontology annotations

Binding to a 3' untranslated region of an mRNA molecule.

Identifier: GO:0003730
Synonyms: mRNA 3' UTR binding
Parent terms: is a mRNA binding
Child terms with annotated genes: mRNA 3'-UTR AU-rich region binding (31)
Aspect: molecular function
Evidence codes: IBA biological aspect of ancestor; IDA direct assay; IEA electronic annotation; IGI genetic interaction; IMP mutant phenotype; ISS sequence or structural similarity; NAS non-traceable author statement; TAS traceable author statement

Genes annotated directly (207):
- RBM38: enables, IDA PMID:17050675; IBA
- MIR379: enables, IDA (has input PTK2; part of miRNA-mediated gene silencing by inhibition of translation) PMID:26944318
- QKI: enables, IDA PMID:22398723; IDA PMID:32732889; IEA
- PUM1: enables, IDA PMID:18776931; IDA PMID:20818387; IDA PMID:21572425; IDA PMID:25768905; 3 more
- MIR143: enables, IDA (has input KRAS; part of miRNA-mediated post-transcriptional gene silencing) PMID:23128394; IDA (has input CD44; part of miRNA-mediated post-transcriptional gene silencing) PMID:23128394; IDA (has input KLF5; part of miRNA-mediated post-transcriptional gene silencing) PMID:23128394; IDA (has input KCNH2; part of miRNA-mediated post-transcriptional gene silencing) PMID:27558843
- MIR212: enables, IDA (part of miRNA-mediated gene silencing by mRNA destabilization; has input PXN) PMID:26693054
- MIR106A: enables, IDA (has input APP; part of miRNA-mediated gene silencing by inhibition of translation) PMID:18684319; IDA (has input BMP2; part of miRNA-mediated gene silencing by inhibition of translation; occurs in mesenchymal stem cell of adipose tissue) PMID:23399447; IDA (has input CXCL8; occurs in peripheral blood mononuclear cell; part of miRNA-mediated gene silencing by mRNA destabilization) PMID:26265888
- MIR520C (microRNA 520c): enables, IDA (has input APP; part of miRNA-mediated gene silencing by inhibition of translation) PMID:18684319
- SECISBP2: enables, IDA PMID:16962588; IDA PMID:17332014; IBA
- MIR644A: enables, IDA (part of miRNA-mediated post-transcriptional gene silencing; part of negative regulation of amyloid precursor protein biosynthetic process; has input APP) PMID:21982160; IDA (part of miRNA-mediated post-transcriptional gene silencing; has input GAPDH) PMID:23091630; IDA (part of miRNA-mediated post-transcriptional gene silencing; has input ACTB) PMID:23091630
- MIR10A: enables, IDA (part of miRNA-mediated post-transcriptional gene silencing; has input EPHA4) PMID:22996586
- MIR199A1: enables, IDA (has input JAG1; part of miRNA-mediated post-transcriptional gene silencing; occurs in myoblast) PMID:23764775; IDA (has input FZD4; part of miRNA-mediated post-transcriptional gene silencing; occurs in myoblast; has input GSK3B; part of miRNA-mediated post-transcriptional gene silencing) PMID:23764775; IDA (part of miRNA-mediated post-transcriptional gene silencing; has input WNT2; occurs in myoblast) PMID:23764775; IDA (has input ATF6; occurs in monocyte; part of miRNA-mediated post-transcriptional gene silencing) PMID:24299514; 2 more
- RBPMS: enables, IDA PMID:24860013
- MIR31: enables, IDA (part of miRNA-mediated post-transcriptional gene silencing; has input SRC; occurs in melanocyte; part of miRNA-mediated post-transcriptional gene silencing; has input MAP3K14) PMID:22948084; IDA (part of miRNA-mediated post-transcriptional gene silencing; has input APP; part of negative regulation of amyloid precursor protein biosynthetic process; occurs in hippocampal formation) PMID:32069773
- MIR23A (microRNA 23a): enables, IDA (has input SMAD5; part of miRNA-mediated gene silencing by mRNA destabilization; occurs in granulosa cell) PMID:26400397; IDA (part of miRNA-mediated post-transcriptional gene silencing; has input TJP1; occurs in brain microvascular endothelial cell) PMID:29771433; IDA (part of miRNA-mediated post-transcriptional gene silencing; has input MARK1) PMID:31281935
- MIR100: enables, IDA (has input BMPR2; occurs in mesenchymal stem cell of adipose tissue; part of miRNA-mediated gene silencing by mRNA destabilization) PMID:22684006
- MIR133A1: enables, IDA (has input ABCC1; part of miRNA-mediated post-transcriptional gene silencing) PMID:25714665
- MIR515-1: enables, IDA (has input NRAS; part of miRNA-mediated post-transcriptional gene silencing; has input MARK4; part of miRNA-mediated post-transcriptional gene silencing; has input PIK3C2B) PMID:26882547; IDA (part of miRNA-mediated post-transcriptional gene silencing; has input CYP19A1; occurs in trophoblast cell; occurs in cytotrophoblast; causally upstream of negative regulation of syncytium formation by plasma membrane fusion) PMID:27791094; IDA (part of miRNA-mediated post-transcriptional gene silencing; has input GCM1; occurs in trophoblast cell; occurs in cytotrophoblast; part of miRNA-mediated post-transcriptional gene silencing) PMID:27791094
- MIR374B: enables, IDA (part of miRNA-mediated post-transcriptional gene silencing; has input JAM2) PMID:29575013
- RNF40: enables, IDA PMID:19575011; IEA
- RNPS1: enables, IDA PMID:11546874
- SERBP1: enables, IDA PMID:11001948; IBA
- MIR3661: enables, IDA (has input PPP2CA; part of miRNA-mediated post-transcriptional gene silencing; has input PPP2CA; part of miRNA-mediated post-transcriptional gene silencing; has input PPP2CA) PMID:26577378
- MIR873: enables, IDA (has input ABCB1; part of miRNA-mediated post-transcriptional gene silencing) PMID:26850595
- MIR424 (microRNA 424): enables, IDA (has input BACE1; part of miRNA-mediated gene silencing by inhibition of translation) PMID:26440600
- MIR28: enables, IDA (has input IL34; part of miRNA-mediated post-transcriptional gene silencing) PMID:26754294; IDA (has input LYPD3; occurs in vascular associated smooth muscle cell; part of miRNA-mediated post-transcriptional gene silencing; has input LYPD3; occurs in vascular associated smooth muscle cell) PMID:32151690
- CRYZ: enables, IDA PMID:17497241; IBA; IEA
- RPL41: enables, IDA PMID:16213212
- MIR483: enables, IDA (part of miRNA-mediated post-transcriptional gene silencing; has input MAPK3) PMID:33915734
- MIR146A: enables, IDA (has input TLR4; part of miRNA-mediated post-transcriptional gene silencing) PMID:21329689; IDA (part of miRNA-mediated gene silencing by inhibition of translation; has input ROCK1; occurs in neural cell) PMID:27221467; IDA (has input SMAD4; occurs in aortic smooth muscle cell; part of miRNA-mediated gene silencing by mRNA destabilization) PMID:30779466; IDA (part of miRNA-mediated post-transcriptional gene silencing; has input JAM3; occurs in endothelial cell of umbilical vein) PMID:31926946
- MIR144 (microRNA 144): enables, IDA (part of miRNA-mediated gene silencing by inhibition of translation; has input APP; occurs in neuron; part of negative regulation of amyloid precursor protein biosynthetic process) PMID:27329039; IDA (has input ZEB1; part of miRNA-mediated post-transcriptional gene silencing; has input ZEB2; part of miRNA-mediated post-transcriptional gene silencing) PMID:27785072
- FXR1: enables, IDA (part of positive regulation of translation; directly positively regulates molecular condensate scaffold activity) PMID:34731628; IBA
- MIR145: enables, IDA (part of miRNA-mediated gene silencing by inhibition of translation; part of negative regulation of cell migration; has input ADAM17; occurs in glial cell) PMID:23076445; IDA (has input CD44; part of miRNA-mediated post-transcriptional gene silencing) PMID:23128394; IDA (has input KLF5; part of miRNA-mediated post-transcriptional gene silencing) PMID:23128394; IDA (part of miRNA-mediated post-transcriptional gene silencing; has input ADAM19) PMID:26823772; 1 more
- MIR346 (microRNA 346): enables, IDA (has input GSK3B; part of miRNA-mediated gene silencing by inhibition of translation; occurs in mesenchymal stem cell of the bone marrow; part of mesenchymal stem cell differentiation) PMID:24023731
- LARP1: enables, IDA PMID:23711370; IDA PMID:26001795
- MIR183: enables, IDA (part of miRNA-mediated post-transcriptional gene silencing; has input KIF2A; occurs in trabecular meshwork cell; part of miRNA-mediated post-transcriptional gene silencing; has input KIF2A) PMID:19940135; IDA (part of miRNA-mediated post-transcriptional gene silencing; has input ITGB1; occurs in trabecular meshwork cell; part of miRNA-mediated post-transcriptional gene silencing; has input ITGB1) PMID:19940135; IDA (part of miRNA-mediated post-transcriptional gene silencing; has input PPP2CB) PMID:25152390; IDA (part of miRNA-mediated post-transcriptional gene silencing; has input PPP2CA) PMID:25152390; 2 more
- PUM2: enables, IDA PMID:18776931; TAS (part of 3'-UTR-mediated mRNA destabilization) PMID:31048766; IBA; IEA
- MIR151A: enables, IDA (has input ARHGDIA) PMID:20305651
- MIR27B: enables, IDA (has input PPARG; part of miRNA-mediated post-transcriptional gene silencing) PMID:19800867; IMP (has input PPARG; occurs in macrophage; part of miRNA-mediated post-transcriptional gene silencing) PMID:20164187; IDA (has input PPARG; part of miRNA-mediated post-transcriptional gene silencing) PMID:22120719; IDA (has input PPARG; part of miRNA-mediated post-transcriptional gene silencing; occurs in pulmonary artery endothelial cell) PMID:25795136; 1 more
- MIR139: enables, IDA (part of miRNA-mediated post-transcriptional gene silencing; has input GJA1) PMID:31567382
- MIR1-1: enables, IDA (part of miRNA-mediated gene silencing by mRNA destabilization; has input SRC; part of miRNA-mediated post-transcriptional gene silencing; has input ETS1; part of miRNA-mediated post-transcriptional gene silencing) PMID:25802280; IDA (has input BAG4; part of miRNA-mediated post-transcriptional gene silencing) PMID:28042875; IDA (has input ABCB1; part of miRNA-mediated post-transcriptional gene silencing) PMID:28042875; IMP (has input EDN1; part of miRNA-mediated post-transcriptional gene silencing) PMID:28042875
- ELAVL1 (ELAV like RNA binding protein 1): enables, IDA PMID:26595526; ISS; IEA
- MIR126: enables, IGI with RNAcentral:URS00001F1DA8_9606 (has input PIK3R2; part of miRNA-mediated post-transcriptional gene silencing) PMID:23437250; IMP (part of miRNA-mediated post-transcriptional gene silencing; has input MMP7; occurs in epidermal melanocyte) PMID:23437250; IMP (part of miRNA-mediated post-transcriptional gene silencing; has input ADAM9; occurs in epidermal melanocyte) PMID:23437250; IGI with RNAcentral:URS00001D69F6_9606 (part of miRNA-mediated post-transcriptional gene silencing; has input PIK3R2) PMID:23437250
- MIR29C: enables, IDA (part of miRNA-mediated gene silencing by inhibition of translation; has input BACE1; occurs in neuron) PMID:21565331; IDA (has input FZD5; part of miRNA-mediated post-transcriptional gene silencing; part of negative regulation of canonical Wnt signaling pathway) PMID:25605017; IDA (part of miRNA-mediated post-transcriptional gene silencing; part of negative regulation of canonical Wnt signaling pathway; has input FRAT2) PMID:25605017; IDA (part of miRNA-mediated post-transcriptional gene silencing; part of negative regulation of canonical Wnt signaling pathway; has input LRP6) PMID:25605017; 3 more
- MIR543: enables, IDA (has input PTK2; part of miRNA-mediated gene silencing by mRNA destabilization; has input TWIST1; part of miRNA-mediated gene silencing by mRNA destabilization) PMID:24699721
- MIR665: enables, IDA (occurs in macrophage; has input ULK1) PMID:34454184
- ELAVL4: enables, TAS PMID:10848602; IDA PMID:12468554; IDA PMID:18218628; IEA
- MIR328: enables, IDA (has input KCNH2; part of miRNA-mediated post-transcriptional gene silencing) PMID:25824027
- DHX36: enables, IDA PMID:24369427
- MIR613: enables, IDA (has input ABCA1; occurs in macrophage; part of miRNA-mediated post-transcriptional gene silencing; part of negative regulation of cholesterol efflux) PMID:24751522; IDA (has input NR1H3; occurs in macrophage; part of miRNA-mediated post-transcriptional gene silencing; directly negatively regulates nuclear receptor-mediated signaling pathway) PMID:24751522
- MIR206: enables, IDA (has input NR1H3; occurs in epithelial cell; occurs in liver; part of miRNA-mediated post-transcriptional gene silencing) PMID:24603323; IDA (has input GJA1; part of miRNA-mediated post-transcriptional gene silencing) PMID:26125274; IDA (has input GJA1; occurs in vascular associated smooth muscle cell; occurs in aorta; part of miRNA-mediated post-transcriptional gene silencing) PMID:28342807; IDA (has input IL6; part of miRNA-mediated post-transcriptional gene silencing; part of negative regulation of interleukin-6 production) PMID:31507089
- MIR137: enables, IDA (part of miRNA-mediated gene silencing by mRNA destabilization; has input PXN) PMID:23275153
- RBM47: enables, IDA PMID:34160127; IEA
- MIR520D: enables, IDA (has input EPHA2; part of miRNA-mediated post-transcriptional gene silencing; part of miRNA-mediated post-transcriptional gene silencing; has input EPHB2) PMID:24002999
- MIR200B: enables, IDA (has input IL33; occurs in fibroblast of lung; part of miRNA-mediated post-transcriptional gene silencing) PMID:29778524
- MIR885: enables, IDA (has input BMPR1A; part of miRNA-mediated gene silencing by mRNA destabilization; occurs in microvascular endothelial cell) PMID:24882581
- MIR181A2: enables, IDA (has input PGR; part of miRNA-mediated post-transcriptional gene silencing) PMID:22492871; IDA (has input TIMP3; part of miRNA-mediated post-transcriptional gene silencing) PMID:22492871; IDA (part of miRNA-mediated post-transcriptional gene silencing; has input DDX3X) PMID:22492871; IDA (has input CXCL8; part of negative regulation of interleukin-8 production; part of miRNA-mediated post-transcriptional gene silencing) PMID:24848932; 1 more
- MIR33A: enables, IDA (has input ABCA1; part of miRNA-mediated post-transcriptional gene silencing; occurs in liver; has input ABCA1; occurs in macrophage) PMID:20466882
- MIR192: enables, IDA (has input SCN5A; part of miRNA-mediated post-transcriptional gene silencing; occurs in cardiac atrium) PMID:26209011
- MIR10B: enables, IDA (has input PPARA; occurs in hepatocyte; part of miRNA-mediated gene silencing by inhibition of translation) PMID:19780876
- MIR103A1: enables, IDA (has input KCNH2; part of miRNA-mediated post-transcriptional gene silencing) PMID:27558843; IDA (has input TJP1; part of miRNA-mediated post-transcriptional gene silencing) PMID:29115525
- MIR429: enables, IDA (part of miRNA-mediated post-transcriptional gene silencing; has input RPS6KB1) PMID:29467620; IDA (part of miRNA-mediated post-transcriptional gene silencing; has input TJP1) PMID:29467620; IDA (part of miRNA-mediated post-transcriptional gene silencing; has input OCLN) PMID:29467620
- MIR548D1: enables, IDA (has input PPARG; occurs in mesenchymal stem cell of the bone marrow; part of miRNA-mediated post-transcriptional gene silencing) PMID:24929254
- MIR34C: enables, IDA (part of miRNA-mediated post-transcriptional gene silencing; has input MAPT) PMID:23423488; IDA (has input BMP2; part of miRNA-mediated post-transcriptional gene silencing) PMID:24778011
- MIR92B: enables, IDA (has input ITGAV; part of miRNA-mediated post-transcriptional gene silencing) PMID:26934001
- CCT5: enables, IDA PMID:16213212
- RBM24: enables, IDA PMID:24375645; IDA PMID:29358667; ISS; IBA; 1 more
- MIR16-1: enables, IDA (has input APP; occurs in hippocampal neuron; part of miRNA-mediated gene silencing by inhibition of translation) PMID:26440600; IDA (has input BACE1; part of miRNA-mediated gene silencing by inhibition of translation; occurs in hippocampal neuron) PMID:26440600; IDA (part of miRNA-mediated post-transcriptional gene silencing; has input NCSTN) PMID:26440600
- MIR1246: enables, IDA (part of miRNA-mediated post-transcriptional gene silencing; has input PRKAR1A; occurs in mesenchymal stem cell) PMID:28159925; IDA (part of miRNA-mediated post-transcriptional gene silencing; has input PPP2CB; occurs in mesenchymal stem cell) PMID:28159925
- HNRNPC: enables, IDA (has input PLAUR) PMID:16010978
- MIR141: enables, IDA (has input PPARA; part of miRNA-mediated post-transcriptional gene silencing) PMID:22479552
- LARP4B: enables, IDA PMID:26001795; IBA; IEA
- MIR34B: enables, IDA (has input BMP2; part of miRNA-mediated post-transcriptional gene silencing) PMID:24778011; IDA (has input ABCB1; part of miRNA-mediated post-transcriptional gene silencing) PMID:26924291; IDA (has input PAK1; part of miRNA-mediated post-transcriptional gene silencing) PMID:26924291
- MIR214: enables, IDA (has input BMP2; occurs in mesenchymal stem cell of the bone marrow; part of miRNA-mediated gene silencing by mRNA destabilization) PMID:30703347
- MIR339: enables, IDA (part of miRNA-mediated post-transcriptional gene silencing; causally upstream of negative regulation of amyloid-beta formation; part of negative regulation of endopeptidase activity; has input BACE1; occurs in future brain) PMID:24352696
- MIR205: enables, IDA (part of miRNA-mediated post-transcriptional gene silencing; has input LAMC1) PMID:22578566; IDA (part of miRNA-mediated post-transcriptional gene silencing; has input E2F1) PMID:22578566; IDA (has input SMAD4; occurs in endothelial cell; part of miRNA-mediated gene silencing by inhibition of translation) PMID:23800974; IDA (has input SMAD1; occurs in endothelial cell; part of miRNA-mediated gene silencing by inhibition of translation) PMID:23800974; 3 more
- MIR208A: enables, IDA (has input CACNB2; occurs in regular atrial cardiac myocyte; part of miRNA-mediated post-transcriptional gene silencing) PMID:27545043; IDA (has input CACNA1C; occurs in regular atrial cardiac myocyte; part of miRNA-mediated post-transcriptional gene silencing) PMID:27545043
- MIR224: enables, IDA (part of miRNA-mediated post-transcriptional gene silencing; has input CDC42; part of miRNA-mediated post-transcriptional gene silencing; has input CXCR4) PMID:20023705
- MIR1271 (microRNA 1271): enables, IDA (has input IRS1; occurs in hepatocyte; part of miRNA-mediated post-transcriptional gene silencing; has input INSR; occurs in hepatocyte) PMID:27613089
- RSL1D1: enables, IDA PMID:16213212
- MIR20B: enables, IDA (has input PPARG; part of miRNA-mediated post-transcriptional gene silencing) PMID:21042576; IDA (has input BAMBI; part of miRNA-mediated post-transcriptional gene silencing) PMID:21042576; IDA (has input CRIM1; part of miRNA-mediated post-transcriptional gene silencing) PMID:21042576
- MIR142: enables, IDA (part of miRNA-mediated post-transcriptional gene silencing; has input CLDN1) PMID:27277258
- MIR200C: enables, IDA (has input CACNA1C; occurs in cardiac muscle cell; part of miRNA-mediated post-transcriptional gene silencing) PMID:29373717; IDA (has input IL33; occurs in fibroblast of lung; part of miRNA-mediated post-transcriptional gene silencing) PMID:29778524; IDA (part of miRNA-mediated post-transcriptional gene silencing; has input APP) PMID:32069773
- YBX3: enables, IEA; ISS PMID:22711822
- MIR133B: enables, IDA (has input GLI1; part of miRNA-mediated gene silencing by inhibition of translation) PMID:24443799; IDA (has input KCNH2; part of miRNA-mediated gene silencing by inhibition of translation) PMID:25355491; IDA (has input ABCC1; part of miRNA-mediated post-transcriptional gene silencing) PMID:28881788
- ZC3H14: enables, IDA PMID:39461343
- MIR1908: enables, IDA (has input APOE; occurs in monocyte; part of miRNA-mediated post-transcriptional gene silencing) PMID:29635818
- MIR708: enables, IDA (has input TLR4; part of miRNA-mediated post-transcriptional gene silencing) PMID:31599428
- MIR498: enables, IDA (has input ZEB2; part of miRNA-mediated post-transcriptional gene silencing) PMID:30592286
- MIR491: enables, IDA (has input ABCB1; part of miRNA-mediated post-transcriptional gene silencing) PMID:27575876
- GEMIN5: enables, IDA PMID:25911097; IBA; IEA
- ANGEL2: enables, IDA PMID:22547059; IBA
- NICOL1: enables, ISS
- MIR573: enables, IDA (has input FGFR1; part of miRNA-mediated post-transcriptional gene silencing) PMID:26451614
- ZAR1L: enables, ISS; IBA; IEA
- MIR374A: enables, IDA (part of miRNA-mediated post-transcriptional gene silencing; has input JAM2) PMID:31737197
- ZNF385A: enables, ISS
- CPEB3: enables, IDA PMID:22711986; IEA; ISS; IBA
- LARP4: enables, IDA PMID:26001795; IBA; IEA
- IGF2BP2: enables, IDA PMID:20080952; IBA; IEA
- MIR34A: enables, IDA (part of miRNA-mediated post-transcriptional gene silencing; has input VCL) PMID:24637697; IDA (part of miRNA-mediated post-transcriptional gene silencing; has input FKBP8) PMID:24637697; IDA (has input KCNH2; part of miRNA-mediated post-transcriptional gene silencing) PMID:25355491; IDA (has input PPARA; part of miRNA-mediated post-transcriptional gene silencing; occurs in hepatocyte) PMID:26330104; 7 more
- MIR129-1: enables, IDA (has input ABCC5; part of miRNA-mediated post-transcriptional gene silencing) PMID:25344911; IDA (has input ABCB1; part of miRNA-mediated post-transcriptional gene silencing) PMID:25344911; IDA (has input ABCG1; part of miRNA-mediated post-transcriptional gene silencing) PMID:25344911; IDA (part of miRNA-mediated post-transcriptional gene silencing; has input GSK3B) PMID:27050373
- IGF2BP1: enables, IDA PMID:20080952; IBA; IEA
- MIR302C: enables, IDA (has input BMPR2; part of miRNA-mediated gene silencing by mRNA destabilization; occurs in smooth muscle cell of the pulmonary artery) PMID:22988237
- MIR26A1: enables, IDA (has input GSK3B; part of miRNA-mediated post-transcriptional gene silencing; part of positive regulation of canonical Wnt signaling pathway) PMID:22484120
- MIR152: enables, IDA (part of miRNA-mediated post-transcriptional gene silencing; has input FGF2) PMID:28258379; IDA (part of miRNA-mediated post-transcriptional gene silencing; has input CD151) PMID:28258379
- MIR135B: enables, IDA (has input PPP2R5C; part of miRNA-mediated post-transcriptional gene silencing) PMID:23594704
- HNRNPU: enables, IDA PMID:17174306
- MIR140: enables, IDA (has input LAMC1; part of miRNA-mediated post-transcriptional gene silencing) PMID:24530397; IDA (has input ERBB4; part of miRNA-mediated post-transcriptional gene silencing) PMID:24530397; IDA (part of miRNA-mediated post-transcriptional gene silencing; has input ADAM10) PMID:24530397; IDA (part of miRNA-mediated post-transcriptional gene silencing; has input PAX6) PMID:24530397; 3 more
